Organism: Mus musculus
Source: miEAA, MNDR mature

microRNAs (32):
mmu-miR-10b-5p, mmu-miR-126a-3p, mmu-miR-126a-5p, mmu-miR-126b-3p, mmu-miR-126b-5p, mmu-miR-133b-3p, mmu-miR-146a-5p, mmu-miR-149-5p, mmu-miR-150-5p, mmu-miR-154-5p, mmu-miR-185-5p, mmu-miR-18b-5p, mmu-miR-195a-5p, mmu-miR-199b-5p, mmu-miR-19a-3p, mmu-miR-210-3p, mmu-miR-214-3p, mmu-miR-217-5p, mmu-miR-21a-5p, mmu-miR-23a-3p, mmu-miR-23b-3p, mmu-miR-25-3p, mmu-miR-27a-3p, mmu-miR-27b-3p, mmu-miR-29a-3p,
mmu-miR-29c-3p, mmu-miR-30e-5p, mmu-miR-330-5p, mmu-miR-341-3p, mmu-miR-351-5p, mmu-miR-451a, mmu-miR-93-5p

microRNA set: cardiovascular system disease
